2-phenylethylamine receptor activity
Macaca mulatta, Gene Ontology annotations

Combining with the biogenic amine 2-phenylethylamine to initiate a change in cell activity.

Identifier: GO:1990080
Synonyms: beta-phenylethylamine receptor activity
Parent terms: is a G protein-coupled amine receptor activity
Aspect: molecular function
Evidence codes: IBA biological aspect of ancestor; IEA electronic annotation

Genes annotated directly (1):
- TAAR4 (trace amine associated receptor 4): enables, IBA; IEA
